# 12925741-Figure3

Organism: Homo sapiens
Source: Harmonizome dataset GeneSigDB Published Gene Signatures
Set type: PubMedID
Association: gene-PubMedID associations by PubMedID of publication reporting gene signature
Measurement: association by data aggregation

Genes (60):
AAMP, ADA, AGA, AGPAT1, APBB1, B2M, BSG, CASP3, CD59, COPS5, DDX24, DGCR2, DHPS, DNM1L, EIF2B1, EMP3, ENPP2, EREG, EXT1, FGL2, FLOT2, GCH1, GET3, GLG1, HARS1,
HEXB, HLA-B, HYAL2, IK, IL2RB, IMPA1, ITGB1, LDLR, LTA4H, LY6E, MAGEA10, MBTPS1, NCSTN, NDRG1, P4HA1, PBX2, PDAP1, POLR2E, POLR2K, PRKCSH, PSEN1, PSMA2, PSMC2, PTDSS1, PTPN12,
PTPRF, SELENOW, SH3GL2, SRPK2, TAX1BP1, TIMP2, TSG101, VDR, XPNPEP1, YKT6

Study: PMID:12925741
Link: http://genesigdb.org/genesigdb/signaturedetail.jsp?signatureId=12925741-Figure3
